superoxide anion generation
Canis lupus familiaris, Gene Ontology annotations

The enzymatic generation of superoxide, the superoxide anion O2- (superoxide free radical), or any compound containing this species, by a cell in response to environmental stress, thereby mediating the activation of various stress-inducible signaling pathways.

Identifier: GO:0042554
Synonyms: superoxide release
Parent terms: is a superoxide metabolic process
Aspect: biological process
Evidence codes: IBA biological aspect of ancestor; IEA electronic annotation; NAS non-traceable author statement

Genes annotated directly (2):
- CYBA (cytochrome b-245 alpha chain): involved in, IBA
- DUOX1 (dual oxidase 1): involved in, NAS PMID:10806195; IBA; IEA

Genes annotated directly: involved in, IBA; IEA (10):
NOX3, NOXO1, NOXA1, CYBB, SH3PXD2B, NCF4, NCF2, NOX4, DUOX2, SH3PXD2A

Genes annotated directly: involved in, IEA (6):
NCF1, NOX1, NOX5, PRG3, RAC2, TAFA4
